Set: AHR human tf ARCHS4 coexpression
Species: Homo sapiens
Database: Enrichr library ARCHS4 TFs Coexp
Set type: genes whose expression correlates most with the named gene across public RNA-seq samples
Resource: http://amp.pharm.mssm.edu/archs4

Genes (299):
ABCC1, ABHD2, ACSL4, ACTR3, ADAM9, AGFG1, AHNAK, AKAP13, ANKRD28, ANO6, ANXA1, AOAH, APLP2, APOL6, ARFGEF2, ARHGAP31, ASAH1, ATP11B, ATP13A3, ATP2B1, ATXN1L, BACH1, BHLHE40, CAPN2, CASP1,
CAST, CCR1, CD300E, CD300LB, CD302, CD55, CD68, CD83, CD86, CD93, CDC50A, CDKN2B, CEBPB, CHST11, CLEC7A, CLINT1, CMTM6, CPD, CPT1A, CREG1, CRYBG1, CSGALNACT2, CSRNP1, CTSH, CTSO,
CTSS, CXCL16, CXCL2, CXCL8, CYBB, CYBRD1, CYLD, CYTIP, DDX3X, DENND5A, DMXL2, DNAJC13, DOCK10, DOCK2, DPYD, DRAM1, DSE, DTX3L, DYRK1A, EFR3A, EHD4, ELF1, EMB, EMILIN2, EMP1,
EPAS1, ERAP1, ERBIN, ESYT2, ETF1, ETS2, ETV3, FCGR2C, FEM1C, FLNA, FNDC3B, FOSB, FURIN, FUT4, GAB2, GBP3, GLIPR1, GNA13, GNG12, GNS, GPCPD1, GPNMB, GRN, H6PD, HAPSTR1,
HBEGF, HEXB, HIF1A, HLA-DPA1, HLA-DPB1, HLA-DRA, HLA-DRB1, ICAM1, IER3, IFFO2, IFNGR1, IL10RA, IL13RA1, IL1R1, IL6ST, IQGAP1, IRAK2, IRAK3, IRF2BP2, ITGA5, ITGAV, ITGB1, ITPRID2, ITPRIP, ITPRIPL2,
ITSN2, JAK1, JOSD1, KDM2A, KDM7A, KHNYN, KLF13, KLF4, KLF6, KLF9, LAMP1, LCP2, LGALS8, LHFPL2, LIPN, LMNA, LMO7, LNPEP, LONRF3, LRP1, LRRC37A15P, LRRFIP1, LYZ, MAFB, MAN2B1,
MAP3K2, MAP3K8, MAPKAPK2, MBD2, MBNL1, MCL1, MED13, MED13L, MET, METRNL, MFSD1, MGAT1, MMP14, MOB3C, MPEG1, MS4A7, MSN, MVP, MYADM, MYH9, MYO1E, MYO9B, MYOF, NAMPTP1, NAP1L4P1,
NCKAP1L, NEK7, NFAT5, NFE2L2, NFKB1, NFKBIA, NFKBIZ, NIBAN2, NLRP3, NOTCH2, NR3C1, NUFIP2, OLR1, OSM, OSMR, OTUD1, PALM2AKAP2, PARP14, PARP4, PFKFB3, PICALM, PIK3R1, PIK3R5, PIM3, PLAUR,
PLCG2, PLEK, PLEKHO2, PLLP, PLXNB2, PLXND1, PNP, PPIF, PPP1R15A, PPP1R15B, PPTC7, PSAP, PTGS2, PTPRE, PTPRJ, PURB, RAB11FIP1, RAB8B, RABGEF1, RAPGEF1, RBMS1, RELL1, RELT, RGCC, RIPK1,
RIPK2, RLIM, RNF169, RNF19B, RP11-470B22.1, RP11-488L18.4, RP2, RPS6KA3, RRBP1, RREB1, RUNX1, SAMHD1, SAMSN1, SERPINB8, SFXN3, SGK1, SGMS1, SGMS2, SH2B3, SLK, SMCR8, SNX18, SNX9, SOAT1, SP3,
SRGN, ST3GAL1, STAT6, STK17B, STK38L, STOM, STX11, SYNE3, TACC1, TAMALIN, TBC1D2B, TEP1, TFEC, TGFBR2, TGOLN2, THBD, TICAM1, TIPARP, TLN1, TLR2, TLR4, TMBIM1, TMED5, TMEM127, TNFAIP3,
TNS3, TPM4, TRAM1, TRAPPC10, TREM1, TRIB1, TRIP12, TTC7A, UHMK1, UTRN, VPS13D, WASHC4, WDR1, ZBED6, ZBTB1, ZC3H12A, ZDHHC20, ZDHHC5, ZDHHC7, ZFP36, ZFP91, ZNF267, ZNFX1, ZZEF1
